TLE3 (TLE family member 3, transcriptional corepressor)
Homo sapiens, RegNetwork

Targets (4):
FOXG1, NDRG1, RUNX1, SIX3
